Gene list: regulation of mitotic cell cycle (GO:0007346)
Species: Danio rerio
Database: FishEnrichr library GO Biological Process GeneRIF Predicted zscore
Set type: genes predicted for the term from their co-expression with genes already linked to it

Genes (62):
ascl1b, boc, canx, cd180, cldn5a, cldnb, col4a6, crabp2a, csf3a, cxcl11.1, cxcl8a, cxcl8b.1, cyp26c1, ddit3, dla, ednraa, fezf2, fgfr2, fosl2, foxo1a, foxo4, gadd45aa, havcr1, hey1, hmx1,
igf2b, il1b, il4, il4r.1, il6st, jam3b, jdp2b, klf6a, marchf8, mdka, meis1b, mmp13a.1, net1, neurog1, otx2b, pax6a, pax6b, prdm1a, ptmaa, rgs2, robo4, sdc4, six3b, slc20a1b, slc6a9,
slc7a7, stat6, tbx2b, tgfb3, tnfa, tnfb, tnnt3a, tspan36, vax2, vgll4b, vsx1, zap70
